Gene list: exocrine pancreas
Species: Danio rerio
Database: FishEnrichr library Anatomy GeneRIF Predicted zscore
Set type: genes predicted for the term from their co-expression with genes already linked to it

Genes (39):
enc3, mst1, pdx1, igf1, heg1, anxa4, hnf1ba, aldh8a1, aqp8a.1, vipr2, spns2, myo1b, cdo1, scgn, a2m2e, bhmt, rbp4, thpo, lrp5, shbg, cd36, ttpa, st3gal7, ihha, angptl6,
soat2, fgf19, plxnb2a.1, myo5b, foxa2, slc26a2, iqgap2, gpx4a, slc2a2, hnf4a, pllp, esr2a, osbpl2b, met
